Organism: Homo sapiens
Source: Enrichr library COVID-19 Related Gene Sets 2021
Set type: gene sets from coronavirus studies: infection signatures, host interactors and screen hits
Resource: https://maayanlab.cloud/covid19/

Genes (386):
AADACL3, ACAA1, ACAT1, ACAT2, ACE2, ACLY, ACP5, ACSL3, ADIPOQ, ADORA2A, ADORA2B, ADORA3, ADPGK, AIF1, ALDH18A1, ALDH3B1, ALYREF, ARF6, ARL5C, ARL6IP4, ARMC12, ARPC1B, ASPHD2, ATP13A5, ATP6V0E1,
ATP6V1F, ATP6V1G1, AURKAIP1, BATF, BATF3, BCAT1, BCL2A1, BDH1, BEX4, BHLHA15, BHLHE22, BID, BPIFC, BUB1, BUB1B, C1QA, C4A, C6, CAPG, CAPN10, CBFB, CCL19, CCNB3, CCR1, CCR5,
CD247, CD2BP2, CD36, CD48, CD69, CD72, CD80, CD86, CD9, CDA, CDK2AP1, CENPA, CENPQ, CENPW, CFB, CHKB, CIB1, CIB2, CISD2, CKAP2L, CKAP4, CKS1B, CLEC12A, CLEC2B, CLEC5A,
CLEC7A, CLTA, CLU, CMPK1, CMTM3, CMTM7, CNDP2, CNN2, CNP, COQ7, CORO1A, COTL1, CPN1, CR1L, CRYL1, CSF2, CTBS, CTSS, CXCL11, CXCL13, DCAF11, DCTPP1, DDRGK1, DDX39A, DEPDC1B,
DGAT2, DHPS, DNA2, DNLZ, DOK2, DPP3, DYRK4, ECI2, EIF4A1, ELOVL5, EMC8, ENDOG, ENO1, ENO3, ERCC6L, ETHE1, EVI2A, FABP3, FAM78A, FAS, FBP1, FCAMR, FCRLA, FDX1, FGA,
FGB, FGG, FKBP11, FMN2, FOLR2, FTL, FUCA2, GALNT1, GAPDH, GCDH, GCHFR, GGCT, GGH, GINS3, GJB2, GLIPR1, GLIPR2, GLRX, GLTP, GMDS, GMFG, GNL2, GOLIM4, GPR157, GPR18,
GPR34, GPR68, GPR82, GPX1, GRB2, GSKIP, GZMA, HACL2, HCK, HCLS1, HIGD1A, HNRNPAB, HOXA6, HPGDS, HRH4, HSD17B11, HSD17B13, HSH2D, HTR7, ICAM3, IER3IP1, IFI30, IFI6, IFNG, IL12RB1,
IL15RA, IL18RAP, IL1RAP, IL1RN, IL27, IL32, IL3RA, IL4I1, IRF8, ITGB2, JCHAIN, KCNE3, KCNN2, KIAA1191, KLHDC9, KLHL35, KRCC1, LACTB, LAP3, LAPTM5, LRRC25, LY86, LY96, M6PR, MAGOHB,
MAPKAPK3, MATK, MBL2, MCFD2, MCL1, MDH2, MED28, MFAP3L, MGAT1, MIIP, MLIP, MOB1A, MOB3C, MRPL46, MRPS7, MTHFD1, MYBPC3, MYBPHL, MYCBP, MYD88, MYL4, MYO1G, MZB1, MZT2B, NCF1,
NCF4, NCKAP1L, NDFIP2, NDUFA2, NDUFA9, NDUFB2, NIP7, NPC2, NPRL2, NSMCE2, NUCB2, NUDT1, NUGGC, NXPH3, OAT, OPTN, ORAI3, OSCAR, OSTF1, OVCA2, P2RY12, P2RY8, PBDC1, PDCD1, PDLIM4,
PFKFB2, PFKP, PGK1, PGLS, PGM1, PIGR, PIGU, PIGW, PILRA, PLD3, PLEKHB2, PLLP, PLS1, POU2AF1, PPIF, PPP4C, PPTC7, PRELID1, PRKCB, PSAT1, PSEN2, PSMA5, PSMB10, PSMB9, PSMC4,
PSME2, PSTPIP1, PSTPIP2, PTMA, PTP4A2, PTPMT1, PTPN6, PTPN7, PTPRO, PTTG1, PTX4, RAB27A, RAB32, RABGGTB, RCC2, RETN, RFK, RGS18, RINL, RMI2, RNF149, RNF170, RP2, RPL29, RPS19,
RPS6KA1, RPS9, RTCA, SAMSN1, SASS6, SAT1, SCIMP, SCYL2, SDHAF2, SEC14L2, SEMA4A, SEPHS2, SERP1, SERPINB1, SFTPC, SGMS2, SIGLEC10, SLC12A2, SLC15A3, SLC17A9, SLC25A38, SLC35A5, SLC39A13, SLC7A5, SNX10,
SOCS1, SPCS2, SPN, SRM, SRP14, SRP9, SSX2IP, STARD4, STAT1, STK26, SURF1, SVIP, SWI5, SYT13, TAP1, TBC1D10C, TCIRG1, TFRC, TIMD4, TIMELESS, TIPE2, TIPIN, TLR1, TLR2, TLR4,
TMBIM4, TMEM101, TMEM150B, TMEM18, TMEM183A, TMEM60, TMEM97, TNFRSF12A, TNFRSF17, TNFRSF1B, TNIP3, TOMM40L, TP53I3, TPM3, TPST1, TREM2, TRIAP1, TRMT2B, TRPV2, TSLIG1, TSPAN15, TUBA4A, TUBB6, TUSC2, TXN,
TYROBP, UNC119, USF1, VHL, VMP1, VSIG4, VWA5A, WAS, ZAP70, ZBP1, ZNF593

Set: Top 500 up genes for SARS-CoV-2 infection Day 7 in ferret right cranial lung from GSE160824
Study: GSE160824
